MP_INCREASED_HYDROXYPROLINE_LEVEL
Mus musculus, MSigDB 2026.2.Mm, Mammalian Phenotype Ontology

increase in the amount of hydroxyproline, a non-proteinogenic alpha-amino acid that is a major component of collagen and plays a key role in the stability of the collagen triple helix

Exact source: MP:0030678

Members (6):
Mc4r Prodh2 Zfp451 Clcn5 Cpa1 Hnf1a
